Hypopharynx cancer
Homo sapiens, miEAA, MNDR precursor

microRNAs (134):
- hsa-mir-125b-1
- hsa-mir-7-2
- hsa-mir-513a-2
- hsa-let-7a-2
- hsa-mir-125b-2
- hsa-mir-1285-1
- hsa-mir-24-1
- hsa-mir-3179-3
- hsa-mir-526a-1
- hsa-mir-194-1
- hsa-mir-550b-2
- hsa-mir-103b-1
- hsa-mir-329-2
- hsa-mir-181a-2
- hsa-mir-9-1
- hsa-mir-103a-2
- hsa-mir-26a-1
- hsa-mir-1-2
- hsa-mir-1233-1
- hsa-mir-101-1
- hsa-mir-105-1
- hsa-mir-521-2
- hsa-let-7a-1
- hsa-mir-153-2
- hsa-mir-19b-1
- hsa-mir-133a-2
- hsa-mir-320d-1
- hsa-mir-516a-1
- hsa-mir-941-1
- hsa-mir-103b-2
- hsa-mir-181a-1
- hsa-let-7f-2
- hsa-mir-1285-2
- hsa-mir-941-4
- hsa-mir-194-2
- hsa-mir-199a-1
- hsa-mir-16-2
- hsa-mir-526a-2
- hsa-mir-550a-2
- hsa-mir-320d-2
- hsa-mir-29b-2
- hsa-mir-550a-1
- hsa-mir-135a-2
- hsa-mir-9-3
- hsa-mir-1302-4
- hsa-mir-21
- hsa-mir-153-1
- hsa-mir-218-1
- hsa-mir-378d-2
- hsa-mir-196a-2
- hsa-mir-941-3
- hsa-mir-1-1
- hsa-mir-138-1
- hsa-mir-320b-1
- hsa-mir-9-2
- hsa-mir-128-1
- hsa-mir-320b-2
- hsa-mir-124-1
- hsa-mir-24-2
- hsa-mir-512-2
- hsa-mir-105-2
- hsa-mir-320c-1
- hsa-mir-519a-2
- hsa-mir-1233-2
- hsa-mir-19b-2
- hsa-mir-103a-1
- hsa-mir-199a-2
- hsa-mir-1302-5
- hsa-mir-124-2
- hsa-mir-101-2
- hsa-mir-514a-3
- hsa-mir-514a-1
- hsa-mir-1302-8
- hsa-mir-518a-1
- hsa-mir-509-3
- hsa-mir-516b-2
- hsa-let-7a-3
- hsa-mir-516a-2
- hsa-mir-16-1
- hsa-mir-30c-1
- hsa-mir-196a-1
- hsa-mir-3179-2
- hsa-mir-515-2
- hsa-mir-550a-3
- hsa-mir-26a-2
- hsa-mir-7-3
- hsa-mir-450a-2
- hsa-mir-548a-2
- hsa-mir-92a-2
- hsa-mir-138-2
- hsa-mir-376a-1
- hsa-mir-1302-3
- hsa-mir-548a-1
- hsa-mir-124-3
- hsa-mir-128-2
- hsa-mir-1302-1
- hsa-mir-30c-2
- hsa-mir-515-1
- hsa-mir-518a-2
- hsa-mir-320c-2
- hsa-mir-519a-1
- hsa-mir-376a-2
- hsa-mir-550b-1
- hsa-mir-3179-1
- hsa-mir-548d-1
- hsa-mir-135a-1
- hsa-let-7f-1
- hsa-mir-512-1
- hsa-mir-509-1
- hsa-mir-129-1
- hsa-mir-516b-1
- hsa-mir-181b-1
- hsa-mir-129-2
- hsa-mir-7-1
- hsa-mir-1302-7
- hsa-mir-1302-2
- hsa-mir-513a-1
- hsa-let-7b
- hsa-mir-3130-2
- hsa-mir-548a-3
- hsa-mir-29b-1
- hsa-mir-514a-2
- hsa-mir-133a-1
- hsa-mir-521-1
- hsa-mir-1302-6
- hsa-mir-3130-1
- hsa-mir-181b-2
- hsa-mir-218-2
- hsa-mir-450a-1
- hsa-mir-92a-1
- hsa-mir-329-1
- hsa-mir-548d-2
- hsa-mir-509-2
- hsa-mir-378d-1
